Organism: Candida albicans SC5314
Source: Gene Ontology annotations
Aspect: biological process
Evidence codes: IEA electronic annotation

Genes annotated directly (1):
- CDC5 (polo kinase): acts upstream of or within, IEA

GO term: positive regulation of protein localization to meiotic spindle pole body
Any process that increases the frequency, rate or extent of protein localization to a meiotic spindle pole body.
Identifier: GO:0140434
Parent terms: is a regulation of protein localization to meiotic spindle pole body; is a positive regulation of protein localization to spindle pole body
Regulates: positively regulates protein localization to meiotic spindle pole body
